Organism: Mus musculus
Source: PathWhiz, Enrichment Map gene sets
Note: members projected from human orthologs

Genes (8):
Gnaq, Plcb1, Hrh1, Nfkb1, Prkcb, Itpr1, Gnb1, Gng2

Pathway: Clemastine H1-Antihistamine Action
Identifier: PW059823
